Organism: Homo sapiens
Source: Harmonizome dataset GO Biological Process Annotations 2025
Set type: biological process
Association: gene-biological process associations from curated gene annotations
Measurement: association by literature curation

Genes (63):
- AKAP1 (A-kinase anchoring protein 1)
- ATAD3A (ATPase family AAA domain containing 3A)
- CARD8 (caspase recruitment domain family member 8)
- CLPB (ClpB family mitochondrial disaggregase)
- CXCL10 (C-X-C motif chemokine ligand 10)
- DHX15 (DEAH-box helicase 15)
- DHX16 (DEAH-box helicase 16)
- DHX58 (DExH-box helicase 58)
- DUS2 (dihydrouridine synthase 2)
- EIF2AK2 (eukaryotic translation initiation factor 2 alpha kinase 2)
- GPNMB (glycoprotein nmb)
- IFIH1 (interferon induced with helicase C domain 1)
- IFIT1 (interferon induced protein with tetratricopeptide repeats 1)
- IFIT2 (interferon induced protein with tetratricopeptide repeats 2)
- IFIT3 (interferon induced protein with tetratricopeptide repeats 3)
- IRF3 (interferon regulatory factor 3)
- MARCHF2 (membrane associated ring-CH-type finger 2)
- MAVS (mitochondrial antiviral signaling protein)
- MBL2 (mannose binding lectin 2)
- MORC3 (MORC family CW-type zinc finger 3)
- MX1 (MX dynamin like GTPase 1)
- NCK1 (NCK adaptor protein 1)
- NLRP1 (NLR family pyrin domain containing 1)
- NLRP6 (NLR family pyrin domain containing 6)
- NMBR (neuromedin B receptor)
- OAS1 (2'-5'-oligoadenylate synthetase 1)
- OAS2 (2'-5'-oligoadenylate synthetase 2)
- OAS3 (2'-5'-oligoadenylate synthetase 3)
- OASL (2'-5'-oligoadenylate synthetase like)
- OTUD4 (OTU deubiquitinase 4)
- PDE12 (phosphodiesterase 12)
- PHB1 (prohibitin 1)
- PHB2 (prohibitin 2)
- PRKRA (protein activator of interferon induced protein kinase EIF2AK2)
- RELA (RELA proto-oncogene, NF-kB subunit)
- RIGI (RNA sensor RIG-I)
- RNF135 (ring finger protein 135)
- RPSA (ribosomal protein SA)
- SENP7 (SUMO specific peptidase 7)
- SERINC3 (serine incorporator 3)
- SERINC5 (serine incorporator 5)
- SMARCA5 (SNF2 related chromatin remodeling ATPase 5)
- STING1 (stimulator of interferon response cGAMP interactor 1)
- TBK1 (TANK binding kinase 1)
- TMEM120A (transmembrane protein 120A)
- TNF (tumor necrosis factor)
- TRAF6 (TNF receptor associated factor 6)
- TRIM21 (tripartite motif containing 21)
- TRIM25 (tripartite motif containing 25)
- TRIM31 (tripartite motif containing 31)
- TRIM6-TRIM34 (TRIM6-TRIM34 readthrough)
- TRIM7 (tripartite motif containing 7)
- UAP1 (UDP-N-acetylglucosamine pyrophosphorylase 1)
- UBE2N (ubiquitin conjugating enzyme E2 N)
- UBE2W (ubiquitin conjugating enzyme E2 W)
- UBL7 (ubiquitin like 7)
- USP18 (ubiquitin specific peptidase 18)
- USP20 (ubiquitin specific peptidase 20)
- USP44 (ubiquitin specific peptidase 44)
- ZBP1 (Z-DNA binding protein 1)
- ZDHHC1 (zDHHC palmitoyltransferase 1)
- ZDHHC11 (zDHHC palmitoyltransferase 11)
- ZDHHC11B (zDHHC palmitoyltransferase 11B (putative))

Set: antiviral innate immune response
Link: http://amigo.geneontology.org/amigo/term/GO:0140374
